Organism: Homo sapiens
Source: Harmonizome dataset Tabula Sapiens Gene-Cell Associations
Set type: cell type
Association: gene-cell type associations by differential expression of gene across cell types
Measurement: gene expression by RNA-seq

Genes (100):
TTN PRPS2 TPM1 HACD1 EHHADH ASB2 CUBN KLK1 CSTB RAB11FIP3 GATM ERP27 IGF2BP3 SLC25A4 CNFN LAPTM4B PKIA SLC6A4 CRYZ ACP5 GSTM3 MACROD2 AKR1B1 NAV1 EMC10
PFKP PLA2G1B LPCAT1 CLIC3 CRYL1 PEG10 SLC45A3 SLC16A4 GCHFR SFTPB PPP1R12B FDX1 WNT5B HOPX SLC4A4 CSF3 SERPINE1 KCNH2 MDH1 PRICKLE1 SC5D DNAJC6 MUC1 KCNQ5 DPF3
SLC27A2 NES NEXN DENND5B C5 NCAM1 PDLIM5 HILPDA SLC34A2 SYNGR3 S100A2 SPINK2 BDH2 CCDC28B SHMT1 CCDC141 SULT2B1 CXCL1 SUGCT TPM2 FTL TESC MT1G ACTA2 VPREB3
MYL9 APOE SEC61A2 SUCLG1 TRIM24 AIM2 MYH10 SLC16A1 BTNL9 LACTB2 SIPA1L2 QDPR SCGB3A1 ELP5 IFI6 TPMT CD300LG SVIL CHCHD10 BNIP3 MOXD1 USP28 EGLN3 FMO5 GAMT

Set: Lung-b cell
b cell from lung associated with CL_0000236 (Tabula Sapiens)
